# mitochondria alignment variant

Organism: Caenorhabditis elegans
Source: WormBase phenotype annotations

Animals exhibit variations in the parallel arrangement of mitochondria within a cell compared to control.

Genes whose perturbation gives this phenotype (130):
- abi-1 (SH3 domain-containing protein): (RNAi) WBPaper00046120
- abl-1 (F-actin binding domain-containing protein;Tyrosine-protein kinase;Tyrosine-protein kinase abl-1): (RNAi) WBPaper00046120
- act-1 (Actin-1): (RNAi) WBPaper00046120
- act-2 (Actin-2): (RNAi) WBPaper00046120
- act-3 (Actin-3): (RNAi) WBPaper00046120
- akt-1 (Serine/threonine-protein kinase akt-1): (RNAi) WBPaper00046120
- allo-1 (Allophagy receptor allo-1): (RNAi) WBPaper00046120
- arf-1 (ADP-ribosylation factor 1-like 2): (RNAi) WBPaper00046120
- arx-4 (putative actin-related protein 2/3 complex subunit 2): (RNAi) WBPaper00046120
- atn-1 (Alpha-actinin, sarcomeric): (RNAi) WBPaper00046120
- azyx-1 (Alternative N-terminal open reading frame of ZYX-1): (RNAi) WBPaper00046120
- bre-1 (GDP-mannose 4,6 dehydratase 1): (RNAi) WBPaper00046120
- C04G6.4 (Protein TIC): (RNAi) WBPaper00046120
- C47B2.2 (Phosphoribosyltransferase domain-containing protein): (RNAi) WBPaper00046120
- ced-10 (Ras-related protein ced-10): (RNAi) WBPaper00046120
- ced-12 (Cell death abnormality protein 12): (RNAi) WBPaper00046120
- ced-2 (Cell death abnormality protein 2;SH3 domain-containing protein): (RNAi) WBPaper00046120
- ced-5 (Dedicator of cytokinesis protein 1): (RNAi) WBPaper00046120
- clp-1 (Calpain clp-1): (RNAi) WBPaper00046120
- cnt-1 (ANK_REP_REGION domain-containing protein;Arf-GAP with coiled-coil, ANK repeat and PH domain-containing protein 2;Truncated cnt-1): (RNAi) WBPaper00046120
- crn-1 (Flap endonuclease 1): (RNAi) WBPaper00046120
- crt-1 (Calreticulin): (RNAi) WBPaper00046120
- cutc-1 (Copper homeostasis protein cutC homolog): (RNAi) WBPaper00046120
- cyb-2.1 (G2/mitotic-specific cyclin-B): (RNAi) WBPaper00046120
- cyb-2.2 (Cyclin N-terminal domain-containing protein): (RNAi) WBPaper00046120
- cysl-1 (Cysteine synthase 1): (RNAi) WBPaper00046120
- D2096.14 (ncRNA): (RNAi) WBPaper00046120
- daf-18 (Phosphatidylinositol 3,4,5-trisphosphate 3-phosphatase and dual-specificity protein phosphatase daf-18): (RNAi) WBPaper00046120
- daf-2 (Insulin-like receptor subunit beta;Protein kinase domain-containing protein;receptor protein-tyrosine kinase): (RNAi) WBPaper00046120
- deb-1 (Vinculin): (RNAi) WBPaper00046120
- dep-1 (Receptor-type tyrosine-protein phosphatase dep-1): (RNAi) WBPaper00046120
- dyn-1 (Dynamin): (RNAi) WBPaper00046120
- erm-1 (Moesin/ezrin/radixin homolog 1): (RNAi) WBPaper00046120
- eva-1 (Protein eva-1;SUEL-type lectin domain-containing protein): (RNAi) WBPaper00046120
- F22B5.10 (Calcium load-activated calcium channel homolog): (RNAi) WBPaper00046120
- F22F7.7 (Gamma-glutamylcyclotransferase;glutathione-specific gamma-glutamylcyclotransferase): (RNAi) WBPaper00046120
- F25H2.12 (Methyltransferase domain-containing protein): (RNAi) WBPaper00046120
- F26A3.4 (Protein-tyrosine-phosphatase): (RNAi) WBPaper00046120
- F26D10.24 (ncRNA): (RNAi) WBPaper00046120
- F31F4.1 (Nucleotide-diphospho-sugar transferase domain-containing protein): (RNAi) WBPaper00046120
- F53E2.2 (Actin-depolymerizing factor 1): (RNAi) WBPaper00046120
- fbxl-3 (Putative RNA-binding protein EEED8.10): (allele) WBPaper00044254
- fem-2 (Protein phosphatase fem-2): (RNAi) WBPaper00046120
- fln-2 (Calponin-homology (CH) domain-containing protein;Filamin-A;ZM domain-containing protein): (RNAi) WBPaper00046120
- fnta-1 (Protein farnesyltransferase/geranylgeranyltransferase type-1 subunit alpha): (RNAi) WBPaper00046120
- gap-2 (Ras GTPase-activating protein gap-2): (RNAi) WBPaper00046120
- git-1 (Arf-GAP domain-containing protein): (RNAi) WBPaper00046120
- gsr-1 (Glutathione reductase, mitochondrial): (allele) WBPaper00049591
- har-1 (Hemiasterlin resistant protein 1): (RNAi) WBPaper00046120
- hgo-1 (Homogentisate 1,2-dioxygenase): (RNAi) WBPaper00046120
- him-4 (EGF-like domain-containing protein;Ig-like domain-containing protein): (RNAi) WBPaper00046120
- hip-1 (STI1 domain-containing protein): (RNAi) WBPaper00046120
- hsp-1 (Heat shock protein hsp-1): (RNAi) WBPaper00046120
- hsp-6 (Heat shock protein hsp-6): (RNAi) WBPaper00028954
- icd-1 (Transcription factor BTF3 homolog): (RNAi) WBPaper00046120
- ifa-1 (Intermediate filament protein A;Intermediate filament protein ifa-1): (RNAi) WBPaper00046120
- inso-1 (BTB domain-containing protein): (RNAi) WBPaper00046120
- jnk-1 (Stress-activated protein kinase jnk-1): (RNAi) WBPaper00046120
- kin-1 (cAMP-dependent protein kinase catalytic subunit): (RNAi) WBPaper00046120
- let-502 (Rho-associated protein kinase let-502): (RNAi) WBPaper00046120
- let-60 (Ras protein let-60): (RNAi) WBPaper00046120
- let-92 (Serine/threonine-protein phosphatase 2A catalytic subunit): (RNAi) WBPaper00046120
- lim-9 (LIM domain protein;LIM zinc-binding domain-containing protein;Protein espinas): (RNAi) WBPaper00046120
- lov-1 (Location of vulva defective 1): (RNAi) WBPaper00046120
- M79.2 (Phospholipid/glycerol acyltransferase domain-containing protein): (RNAi) WBPaper00046120
- mlp-1 (Cysteine-rich protein 1): (RNAi) WBPaper00046120
- mom-4 (Mitogen-activated protein kinase kinase kinase mom-4): (RNAi) WBPaper00046120
- mpk-1 (Mitogen-activated protein kinase mpk-1): (RNAi) WBPaper00046120
- nap-1 (Nucleosome assembly protein 1-like 1): (RNAi) WBPaper00046120
- ndrr-1 (Protein NDRG3): (RNAi) WBPaper00046120
- nhx-2 (Na(+)/H(+) exchanger protein 2): (RNAi) WBPaper00046120
- npp-20 (Protein SEC13 homolog): (RNAi) WBPaper00046120
- pab-1 (Polyadenylate-binding protein): (RNAi) WBPaper00046120
- pat-2 (Integrin alpha pat-2): (RNAi) WBPaper00046120
- pat-3 (Integrin beta pat-3): (RNAi) WBPaper00046120
- pat-4 (Integrin-linked protein kinase homolog pat-4): (RNAi) WBPaper00046120
- pat-6 (Paralyzed arrest at two-fold protein 6): (RNAi) WBPaper00046120
- pbs-2 (Proteasome subunit beta): (RNAi) WBPaper00046120
- pck-1 (Phosphoenolpyruvate carboxykinase): (RNAi) WBPaper00046120
- pfn-1 (Profilin-1): (RNAi) WBPaper00046120
- phaf-1 (PHAF1 protein T01G9.2): (RNAi) WBPaper00046120
- pink-1 (Serine/threonine-protein kinase pink-1, mitochondrial): (allele) WBPaper00044254
- plc-3 (1-phosphatidylinositol 4,5-bisphosphate phosphodiesterase gamma plc-3): (RNAi) WBPaper00046120
- pld-1 (Phospholipase): (RNAi) WBPaper00046120
- ppk-1 (PIPK domain-containing protein): (RNAi) WBPaper00046120
- ptp-1 (Tyrosine-protein phosphatase 1): (RNAi) WBPaper00046120
- ptp-3 (Tyrosine-protein phosphatase Lar-like;protein-tyrosine-phosphatase): (RNAi) WBPaper00046120
- pxl-1 (Paxillin homolog 1): (RNAi) WBPaper00046120
- pyk-2 (Pyruvate kinase): (RNAi) WBPaper00046120
- rga-5 (Rho-GAP domain-containing protein): (RNAi) WBPaper00046120
- rho-1 (Ras-like GTP-binding protein rhoA): (RNAi) WBPaper00046120
- rml-1 (UTP--glucose-1-phosphate uridylyltransferase): (RNAi) WBPaper00046120
- rrc-1 (GTPase-activating protein rrc-1): (RNAi) WBPaper00046120
- rsbp-1 (Abi_C domain-containing protein): (RNAi) WBPaper00046120
- sdn-1 (Syndecan;putative syndecan): (RNAi) WBPaper00046120
- sem-5 (Sex muscle abnormal protein 5): (RNAi) WBPaper00046120
- set-18 (Histone-lysine N-methyltransferase set-18): (RNAi) WBPaper00046120
- set-23 (putative histone-lysine N-methyltransferase set-23): (RNAi) WBPaper00046120
- sip-1 (Stress-induced protein 1): (RNAi) WBPaper00046120
- smg-8 (Nonsense-mediated mRNA decay factor SMG8): (RNAi) WBPaper00046120
- snr-6 (putative small nuclear ribonucleoprotein E): (RNAi) WBPaper00046120
- sorb-1 (SH3 domain-containing protein;Sorbin and SH3 domain-containing protein 1 homolog): (RNAi) WBPaper00046120
- spv-1 (F-BAR domain-containing protein;Spermathecal Physiology Variant): (RNAi) WBPaper00046120
- sta-1 (Signal transducer and activator of transcription 1): (RNAi) WBPaper00046120
- syd-2 (Liprin-alpha): (RNAi) WBPaper00046120
- T04C9.1 (Rho GTPase-activating protein 26;SH3 domain-containing protein): (RNAi) WBPaper00046120
- T08B2.11 (HUN domain-containing protein): (RNAi) WBPaper00046120
- T12D8.9 (Protein PFC0760c-like): (RNAi) WBPaper00046120
- tba-4 (Tubulin alpha chain): (RNAi) WBPaper00046120
- tln-1 (FERM domain-containing protein;I/LWEQ domain-containing protein;Talin central domain-containing protein): (RNAi) WBPaper00046120
- tns-1 (Tensin homolog): (RNAi) WBPaper00046120
- tsp-8 (Tetraspanin): (RNAi) WBPaper00046120
- ttll-12 (Tubulin--tyrosine ligase-like protein 12): (RNAi) WBPaper00046120
- txt-9 (UPF0057 membrane protein txt-9): (RNAi) WBPaper00046120
- ufc-1 (Ubiquitin-fold modifier-conjugating enzyme 1): (RNAi) WBPaper00046120
- ufd-1 (Ubiquitin fusion degradation protein 1 homolog): (RNAi) WBPaper00046120
- unc-103 (Cyclic nucleotide-binding domain-containing protein;Potassium voltage-gated channel unc-103): (RNAi) WBPaper00046120
- unc-105 (Degenerin-like protein unc-105): (allele) WBPaper00049933
- unc-112 (Protein unc-112): (RNAi) WBPaper00046120
- unc-16 (JNK-interacting protein): (RNAi) WBPaper00046120
- unc-73 (CRAL-TRIO domain-containing protein;DH domain-containing protein;Rho guanine nucleotide exchange factor 26;Triple functional domain protein): (RNAi) WBPaper00046120
- unc-97 (LIM domain-containing protein unc-97): (RNAi) WBPaper00046120
- vab-10 (Calponin-homology (CH) domain-containing protein;GAR domain-containing protein;Microtubule-actin cross-linking factor 1;Nesprin-1;Spectrin beta chain): (RNAi) WBPaper00046120
- vav-1 (Protein vav;Protein vav-1): (RNAi) WBPaper00046120
- vha-9 (putative V-type proton ATPase subunit F): (RNAi) WBPaper00046120
- Y19D2B.1 (Tubulin_C domain-containing protein): (RNAi) WBPaper00046120
- Y1A5A.1 (LIM zinc-binding domain-containing protein): (RNAi) WBPaper00046120
- Y57G11C.3 (Putative 6-phosphogluconolactonase): (RNAi) WBPaper00046120
- ZK593.11 (ncRNA): (RNAi) WBPaper00046120
- zyx-1 (Zyxin): (RNAi) WBPaper00046120

Identifier: WBPhenotype:0001577
Parent terms: is a mitochondria spacing variant
